Organism: Homo sapiens
Source: Harmonizome dataset Pathway Commons Protein-Protein Interactions
Set type: interacting protein
Association: protein-protein associations from low-throughput or high-throughput protein-protein interaction data
Measurement: association by data aggregation

Genes (137):
RANBP2, LPL, EIF3C, FGFR1OP2, BUB1B, ARRB2, DCTN1, TOPBP1, NUP214, SMG6, UBE2I, STRN3, CARM1, STXBP4, RANBP1, STRIP2, DYNC1H1, KPNA4, UBC, ACTR1A, POLE3, PPP6R2, NUSAP1, FNIP1, TRIOBP,
KPNA3, RGPD6, ODF2L, KNSTRN, CTTNBP2NL, SGF29, PAFAH1B1, RAN, CACYBP, POLE, PIBF1, STRN4, PTHLH, FLCN, DCTPP1, OSBPL3, BICD1, KPNB1, NPR1, PPP2R1B, PRRC1, ZWINT, RAI14, WDCP, HERC2,
EIF3A, HAUS5, RAB6A, TMF1, GSK3B, MIS12, SPC24, NEK8, BTN1A1, GOLGA1, DYNC1I1, SLX4IP, KIF24, DCTN2, MAP4K4, BORA, SRPX, MCM4, SLMAP, IFT122, RGPD8, SNAPIN, PCM1, PGAM5, NUF2,
DYNC1LI1, DIAPH1, PLK1, SLX4, ANKRD52, KEAP1, AKAP9, SUMO3, RANGAP1, SUMO1, RCN1, SPAG5, EIF3K, NSUN2, KPNA2, EIF3L, SNAP29, GTF3C3, PMF1, SPC25, EIF3H, NEK9, RCC1, IQGAP3, ZNRD2,
HAUS1, BUB1, SPAG9, ERCC6L, CTTNBP2, GCC2, STRN, LIMD1, ANKZF1, KIFC1, MOB4, STRIP1, DOK1, EIF3E, HECTD1, NSL1, OSBPL6, ZRANB1, ANKRD28, FABP3, CALCOCO1, CEP97, EPS15L1, SF3A3, KNL1,
NDC80, ALDH18A1, NXF1, HMMR, HNRNPU, BEGAIN, EIF3D, PHKA2, ANKRD44, DSN1, HAUS8, RGPD4

Set: BICD2
bicaudal D homolog 2 (Drosophila). This gene is one of two human homologs of Drosophila bicaudal-D and a member of the Bicoid family. It has been implicated in dynein-mediated, minus end-directed motility along microtubules. It has also been reported to be a phosphorylation target of NIMA related kinase 8. Two alternative splice variants have been described. [provided by RefSeq, Jul 2008] (NCBI Entrez Gene Database, 23299)
Link: http://www.ncbi.nlm.nih.gov/gene/23299
